HSPA5 (Homo sapiens): relations recorded in curated interaction databases (part 3 of 3)

HSPA5 interacts with RNF146 (BioGRID) [PMID 21825151]; RNF2 (DIP) [PMID 20543829]; RNF31 (BioGRID) [PMID 27545878]; RNF38 (BioGRID) [PMID 35568845]; RNF4 (BioGRID) [PMID 29180619]; RNF40 (IntAct/BioGRID) [PMID 26496610]; RNF43 (BioGRID) [PMID 34702444]; RNF8 (BioGRID) [PMID 35831895]; RNH1 (BioGRID) [PMID 35831314]; RO60 (BioGRID) [PMID 35831314]; ROR2 (IntAct/BioGRID) [PMID 35384245]; ROS1 (IntAct/BioGRID) [PMID 35384245]; RPA1 (BioGRID) [PMID 24332808]; RPA2 (BioGRID) [PMID 24332808]; RPA3 (BioGRID) [PMID 24332808]; RPL10 (BioGRID) [PMID 36042349]; RPL10A (BioGRID) [PMID 36042349]; RPL11 (BioGRID) [PMID 36042349]; RPL12 (BioGRID) [PMID 36042349]; RPL13 (BioGRID) [PMID 36042349]; RPL14 (BioGRID) [PMID 36042349]; RPL15 (BioGRID) [PMID 36042349]; RPL17 (IntAct/BioGRID) [PMID 30021884, 36042349]; RPL18 (BioGRID) [PMID 36042349]; RPL21 (BioGRID) [PMID 36042349].
HSPA5 interacts with RPL23 (BioGRID) [PMID 24189400]; RPL24 (BioGRID) [PMID 36042349]; RPL26L1 (BioGRID) [PMID 36042349]; RPL27 (BioGRID) [PMID 36042349]; RPL28 (BioGRID) [PMID 36042349]; RPL29 (BioGRID) [PMID 36042349]; RPL3 (IntAct/BioGRID) [PMID 30021884, 36042349]; RPL31 (BioGRID) [PMID 36042349]; RPL34 (BioGRID) [PMID 36042349]; RPL35 (BioGRID) [PMID 36042349]; RPL35A (BioGRID) [PMID 36042349]; RPL38 (BioGRID) [PMID 36042349]; RPL4 (BioGRID) [PMID 36042349]; RPL5 (BioGRID) [PMID 36042349]; RPL6 (BioGRID) [PMID 36042349]; RPL7 (BioGRID) [PMID 36042349]; RPL7A (BioGRID) [PMID 36042349]; RPL8 (BioGRID) [PMID 22939629, 36042349]; RPLP1 (BioGRID) [PMID 22939629, 36042349]; RPLP2 (BioGRID) [PMID 36042349]; RPN1 (IntAct/BioGRID) [PMID 10588643, 28877994, 33957083, 36042349]; RPN2 (BioGRID) [PMID 33957083, 36042349]; RPRD1B (IntAct) [PMID 28877994]; RPS10 (BioGRID) [PMID 36042349]; RPS11 (BioGRID) [PMID 36042349].
HSPA5 interacts with RPS12 (BioGRID) [PMID 36042349]; RPS13 (BioGRID) [PMID 36042349]; RPS15 (BioGRID) [PMID 36042349]; RPS15A (BioGRID) [PMID 36042349]; RPS16 (BioGRID) [PMID 22939629, 36042349]; RPS18 (BioGRID) [PMID 36042349]; RPS19 (BioGRID) [PMID 36042349]; RPS2 (BioGRID) [PMID 36042349]; RPS20 (BioGRID) [PMID 36042349]; RPS23 (BioGRID) [PMID 36042349]; RPS25 (BioGRID) [PMID 22939629, 36042349]; RPS27 (BioGRID) [PMID 36042349]; RPS27A (DIP/BioGRID) [PMID 26551274, 36042349]; RPS28 (BioGRID) [PMID 36042349]; RPS3 (BioGRID) [PMID 22939629, 36042349]; RPS3A (BioGRID) [PMID 36042349]; RPS4X (BioGRID) [PMID 36042349]; RPS6 (BioGRID) [PMID 36042349]; RPS6KA1 (IntAct/BioGRID) [PMID 31980649]; RPS6KA3 (IntAct/BioGRID) [PMID 31980649]; RPS6KB2 (BioGRID) [PMID 25324306]; RPS7 (BioGRID) [PMID 36042349]; RPS8 (BioGRID) [PMID 36042349]; RPS9 (BioGRID) [PMID 36042349]; RPSA (IntAct/BioGRID/HPRD) [PMID 16212417, 22939629, 28877994, 36042349].
HSPA5 interacts with RRAGD (IntAct/BioGRID) [PMID 30021884]; RRBP1 (IntAct) [PMID 28877994]; RSF1 (BioGRID) [PMID 35831314]; RSPO3 (IntAct/BioGRID) [PMID 30021884]; RSPRY1 (IntAct) [PMID 28877994]; RTN4 (BioGRID) [PMID 36042349]; RUFY1 (BioGRID) [PMID 36282215]; RUNX1 (BioGRID) [PMID 28533407]; RUVBL1 (BioGRID) [PMID 36042349]; RUVBL2 (BioGRID) [PMID 17643375, 26344197, 35831314, 36042349]; S100A2 (BioGRID) [PMID 35831314]; SAFB (IntAct) [PMID 28877994]; SAP30 (BioGRID) [PMID 35831314]; SART1 (BioGRID) [PMID 22939629]; SCARB2 (IntAct) [PMID 17174955]; SCCPDH (BioGRID) [PMID 31536960]; SCGB1D1 (IntAct/BioGRID) [PMID 28514442, 33961781]; SCGB1D4 (IntAct/BioGRID) [PMID 28514442, 33961781]; SCGB2A2 (BioGRID) [PMID 33961781]; SCN11A (BioGRID) [PMID 36042349]; SCPEP1 (BioGRID) [PMID 35831314]; SDC4 (IntAct) [PMID 28877994]; SDF2 (IntAct/BioGRID) [PMID 28514442]; SDF2L1 (BioGRID) [PMID 33961781]; SDF4 (IntAct/BioGRID) [PMID 24189400].
HSPA5 interacts with SEC13 (IntAct) [PMID 28877994]; SEC23A (IntAct/HPRD) [PMID 16212417, 28877994]; SEC23B (IntAct) [PMID 28877994]; SEC24C (IntAct) [PMID 28877994]; SEC61A1 (IntAct/BioGRID) [PMID 22796945, 26085089]; SEC61B (BioGRID/HPRD) [PMID 12840015, 16212417, 18332868, 34079125, 35271311]; SEC62 (BioGRID) [PMID 32788342]; SEC63 (BioGRID) [PMID 26085089, 33957083]; SEH1L (IntAct) [PMID 28877994]; SEL1L (DIP/BioGRID) [PMID 26551274, 27030672]; SELENOF (BioGRID) [PMID 33957083]; SEMA3B (BioGRID) [PMID 33961781]; SEMA6C (BioGRID) [PMID 33961781]; SEMA7A (IntAct) [PMID 28877994]; SEPHS1 (IntAct) [PMID 28877994]; SEPTIN10 (IntAct/BioGRID) [PMID 26496610]; SEPTIN2 (IntAct/BioGRID) [PMID 26496610, 28877994, 35271311]; SEPTIN6 (IntAct/BioGRID) [PMID 26496610]; SEPTIN7 (IntAct/BioGRID) [PMID 26496610, 28877994]; SEPTIN9 (IntAct/BioGRID) [PMID 26496610]; SERPINA1 (BioGRID) [PMID 24899641]; SERPINA10 (BioGRID) [PMID 33961781]; SERPINB11 (BioGRID) [PMID 26186194]; SERPINB5 (BioGRID) [PMID 16049007]; SERPINC1 (BioGRID) [PMID 33961781].
HSPA5 interacts with SERPINF1 (IntAct/BioGRID) [PMID 28514442, 33961781]; SERPING1 (BioGRID) [PMID 33961781]; SERPINH1 (IntAct/BioGRID) [PMID 22939629, 28877994]; SET (IntAct/HPRD) [PMID 16212417, 28877994]; SETD1A (IntAct/BioGRID) [PMID 28877994, 35831314]; SF1 (IntAct) [PMID 28877994]; SF3B2 (BioGRID) [PMID 36042349]; SFN (BioGRID) [PMID 26344197]; SFPQ (IntAct/BioGRID/HPRD) [PMID 12840015, 28877994, 35831314]; SFTPC (BioGRID) [PMID 18400946, 33961781]; SGF29 (IntAct) [PMID 28877994]; SGSH (BioGRID) [PMID 33961781]; SGTA (IntAct) [PMID 28877994]; SH3BP4 (IntAct/BioGRID) [PMID 18654987]; SH3GL1 (IntAct) [PMID 28877994]; SH3KBP1 (IntAct/BioGRID) [PMID 28877994, 31980649]; SHC1 (IntAct/BioGRID) [PMID 19380743, 31980649]; SHCBP1 (BioGRID) [PMID 35831314]; SHKBP1 (IntAct) [PMID 28877994]; SHMT2 (BioGRID) [PMID 22658674]; SHTN1 (BioGRID) [PMID 35831314]; SIAH2 (BioGRID) [PMID 32206096]; SIGLEC10 (IntAct/BioGRID) [PMID 28514442, 33961781]; SIGLEC12 (IntAct/BioGRID) [PMID 28514442, 33961781]; SIL1 (IntAct/BioGRID/HPRD) [PMID 12356756, 24473200, 25877869, 28514442, 29323281, 31258504 and 2 more].
HSPA5 interacts with SIN3A (BioGRID) [PMID 35831314]; SIPA1L3 (IntAct) [PMID 28877994]; SIRPA (BioGRID) [PMID 19299420]; SIRT1 (IntAct/BioGRID) [PMID 19343720]; SIRT3 (IntAct/BioGRID) [PMID 19343720]; SIX1 (BioGRID) [PMID 34079090]; SKI (BioGRID) [PMID 25670202]; SLAIN2 (BioGRID) [PMID 36042349]; SLBP (IntAct) [PMID 28877994]; SLC16A1 (BioGRID) [PMID 36042349]; SLC22A8 (IntAct/BioGRID) [PMID 30021884]; SLC25A11 (BioGRID) [PMID 36042349]; SLC25A24 (BioGRID) [PMID 31536960]; SLC25A3 (BioGRID) [PMID 36042349]; SLC25A5 (IntAct/BioGRID) [PMID 17174955, 36042349]; SLC25A6 (IntAct/BioGRID) [PMID 17174955, 36042349]; SLC3A2 (BioGRID) [PMID 36042349]; SLC4A1AP (BioGRID) [PMID 35831314]; SLC6A6 (IntAct/BioGRID) [PMID 30021884]; SLC7A8 (IntAct) [PMID 32814053]; SLCO1A2 (BioGRID) [PMID 28514442, 33961781]; SLFN11 (BioGRID) [PMID 33536335]; SLIRP (IntAct) [PMID 28892042]; SLURP1 (BioGRID) [PMID 33961781]; SMARCA2 (IntAct/BioGRID) [PMID 30021884].
HSPA5 interacts with SMARCA5 (BioGRID) [PMID 35831314]; SMN1 (IntAct) [PMID 28877994]; SMN2 (IntAct) [PMID 28877994]; SMOX (IntAct/BioGRID) [PMID 30021884]; SMTN (IntAct) [PMID 28877994]; SMURF1 (BioGRID) [PMID 23184937]; SNAI1 (BioGRID) [PMID 29331416]; SNAP23 (BioGRID) [PMID 36042349]; SNCA (IntAct/BioGRID) [PMID 31980649]; SNRNP200 (BioGRID) [PMID 35831314]; SNRNP70 (IntAct/BioGRID) [PMID 22939629, 28877994]; SNRPA1 (BioGRID) [PMID 36042349]; SNRPB (BioGRID) [PMID 35831314, 36042349]; SNRPD1 (BioGRID) [PMID 22939629, 36042349]; SNRPD2 (BioGRID) [PMID 35831314]; SNRPD3 (BioGRID) [PMID 35831314, 36042349]; SNRPE (BioGRID) [PMID 36042349]; SNW1 (IntAct/BioGRID/HPRD) [PMID 12840015, 20467437, 28877994, 32814053, 35831314]; SNX9 (IntAct) [PMID 28877994]; SOD1 (BioGRID) [PMID 33957083]; SORBS1 (IntAct) [PMID 28877994]; SORBS2 (IntAct) [PMID 28877994]; SP1 (BioGRID) [PMID 35831314]; SPACA3 (IntAct/BioGRID) [PMID 28514442, 33961781]; SPACA4 (IntAct/BioGRID) [PMID 26186194, 28514442].
HSPA5 interacts with SPAG11A (BioGRID) [PMID 33961781]; SPAG4 (BioGRID) [PMID 33961781]; SPAG9 (BioGRID) [PMID 35831314]; SPART (IntAct/BioGRID) [PMID 19765186]; SPCS1 (BioGRID) [PMID 33961781]; SPCS2 (BioGRID) [PMID 33961781]; SPCS3 (BioGRID) [PMID 33961781]; SPDL1 (BioGRID) [PMID 30258100]; SPECC1L (BioGRID) [PMID 36042349]; SPINT1 (IntAct) [PMID 28877994]; SPMIP8 (IntAct/BioGRID) [PMID 28514442, 33961781]; SPOP (BioGRID) [PMID 32905556]; SPRTN (BioGRID) [PMID 33567341]; SPTAN1 (IntAct/BioGRID) [PMID 22939629, 28877994, 36042349]; SPTBN1 (IntAct/BioGRID) [PMID 22939629, 28877994, 36042349]; SPX (BioGRID) [PMID 33961781]; SQSTM1 (IntAct/BioGRID) [PMID 26075355, 28877994, 29507222, 29669822, 29976090, 30120248 and 1 more]; SRC (IntAct/BioGRID) [PMID 28877994, 31980649]; SREBF2 (IntAct/BioGRID) [PMID 20936779]; SRRM2 (IntAct/BioGRID) [PMID 22939629, 28877994]; SRRT (IntAct/BioGRID) [PMID 28877994, 35831314]; SRSF3 (BioGRID) [PMID 35831314]; SSB (BioGRID) [PMID 35831314]; SSBP1 (BioGRID) [PMID 22939629, 35831314]; SSR1 (IntAct/BioGRID) [PMID 17380188, 28877994].
HSPA5 interacts with SSRP1 (BioGRID) [PMID 35831314]; ST3GAL2 (IntAct/BioGRID) [PMID 28514442, 33961781]; ST6GALNAC4 (BioGRID) [PMID 33961781]; ST6GALNAC6 (BioGRID) [PMID 33961781]; STAG1 (BioGRID) [PMID 31010829]; STAU1 (BioGRID) [PMID 23125841, 30948266]; STIP1 (IntAct/BioGRID) [PMID 26344197, 26496610, 33239621]; STK26 (BioGRID) [PMID 36042349]; STK4 (IntAct/BioGRID) [PMID 23386615, 35271311]; STMN1 (IntAct/BioGRID/HPRD) [PMID 10197448, 26496610, 36042349]; STOML2 (IntAct/BioGRID) [PMID 22939629, 28877994]; STON2 (IntAct/BioGRID) [PMID 28877994, 36042349]; STRAP (BioGRID) [PMID 35831314]; STS (IntAct) [PMID 17174955]; STT3A (BioGRID) [PMID 33957083]; STT3B (BioGRID) [PMID 33957083]; STUB1 (IntAct/BioGRID) [PMID 26496610]; SUB1 (BioGRID) [PMID 26344197]; SUCLG1 (BioGRID) [PMID 36042349]; SUDS3 (BioGRID) [PMID 35831314]; SUMO2 (BioGRID) [PMID 32786267]; SUN2 (BioGRID) [PMID 36042349]; SUPT16H (BioGRID) [PMID 35831314]; SUPT6H (IntAct/BioGRID) [PMID 30021884]; SURF4 (BioGRID) [PMID 22939629].
HSPA5 interacts with SUSD4 (BioGRID) [PMID 33961781]; SVIL (BioGRID) [PMID 36042349]; SYCN (BioGRID) [PMID 33961781]; SYCP1 (IntAct/BioGRID) [PMID 30021884]; SYNE1 (BioGRID) [PMID 30021884]; SYNE2 (IntAct/BioGRID) [PMID 30021884]; SYNE3 (BioGRID) [PMID 34079125]; SYPL2 (IntAct/BioGRID) [PMID 28514442, 33961781]; SYT9 (BioGRID) [PMID 36042349]; SYVN1 (BioGRID) [PMID 21903092, 32888949, 35271311]; TAB1 (IntAct/BioGRID) [PMID 14743216, 36042349]; TAB2 (IntAct) [PMID 14743216]; TADA2A (BioGRID) [PMID 20508642]; TAF15 (BioGRID) [PMID 29884807]; TAFA2 (BioGRID) [PMID 33961781]; TAFAZZIN (BioGRID) [PMID 33961781]; TAGLN2 (IntAct/BioGRID) [PMID 26496610, 36042349]; TANK (IntAct) [PMID 14743216]; TARBP1 (IntAct/BioGRID) [PMID 30021884]; TARDBP (BioGRID) [PMID 20020773]; TBK1 (IntAct) [PMID 14743216]; TCERG1 (BioGRID) [PMID 15456888]; TCF15 (IntAct/BioGRID) [PMID 30021884]; TCN2 (BioGRID) [PMID 33961781]; TCTN1 (IntAct/BioGRID) [PMID 26638075, 33961781].
HSPA5 interacts with TCTN2 (IntAct/BioGRID) [PMID 26638075]; TCTN3 (IntAct/BioGRID) [PMID 26638075]; TEPSIN (IntAct/BioGRID) [PMID 26496610]; TEX101 (IntAct/BioGRID) [PMID 30097533]; TFB1M (IntAct) [PMID 28892042]; TFCP2 (BioGRID) [PMID 31501420]; TFG (IntAct/BioGRID/HPRD) [PMID 16212417, 24189400]; TFRC (BioGRID) [PMID 36042349]; TG (BioGRID/HPRD) [PMID 9006956, 10049727, 11294872]; TGFB1 (BioGRID) [PMID 27684187]; TGM2 (BioGRID/HPRD) [PMID 16212417, 30590033]; TGOLN2 (BioGRID) [PMID 35696571]; TIGAR (BioGRID) [PMID 33957083]; TIGD5 (IntAct/BioGRID) [PMID 30021884]; TIMM13 (IntAct/BioGRID) [PMID 26496610]; TIMM50 (BioGRID) [PMID 36042349]; TINAG (IntAct/BioGRID) [PMID 28514442]; TIPARP (BioGRID) [PMID 35439318]; TJP2 (BioGRID) [PMID 36042349]; TLR9 (BioGRID) [PMID 33961781]; TMC6 (IntAct/BioGRID) [PMID 30021884]; TMED10 (BioGRID) [PMID 36042349]; TMED2 (BioGRID) [PMID 36042349]; TMED9 (BioGRID) [PMID 36042349]; TMEM106B (BioGRID) [PMID 33545068].
HSPA5 interacts with TMEM131 (BioGRID) [PMID 33957083]; TMEM132A (BioGRID) [PMID 12514190]; TMEM25 (BioGRID) [PMID 26186194, 33961781]; TMEM263 (IntAct/BioGRID) [PMID 26496610]; TMEM62 (IntAct/HPRD) [PMID 16169070]; TMEM67 (BioGRID) [PMID 19815549]; TMOD3 (BioGRID) [PMID 26344197, 36042349]; TMPO (BioGRID) [PMID 28902428, 36042349]; TMPRSS2 (BioGRID) [PMID 34709727]; TMPRSS5 (BioGRID) [PMID 33961781]; TMTC3 (BioGRID) [PMID 33957083]; TMX1 (BioGRID) [PMID 36042349]; TNF (BioGRID) [PMID 27545878]; TNFRSF18 (BioGRID) [PMID 33961781]; TNFRSF1A (IntAct) [PMID 14743216]; TNFRSF1B (IntAct) [PMID 14743216]; TNFRSF6B (BioGRID) [PMID 33961781]; TNFSF13 (BioGRID) [PMID 33961781]; TNFSF14 (BioGRID) [PMID 33961781]; TNIP1 (IntAct/BioGRID) [PMID 30021884]; TOP1 (HPRD) [PMID 19632185]; TOP3B (BioGRID) [PMID 34329467]; TOPBP1 (BioGRID) [PMID 24239288]; TOR1AIP1 (BioGRID) [PMID 33957083]; TOR1B (BioGRID) [PMID 33961781].
HSPA5 interacts with TOR2A (BioGRID) [PMID 33961781]; TOR3A (IntAct/BioGRID) [PMID 26186194, 28514442, 33961781]; TP53 (IntAct/BioGRID/HPRD) [PMID 17184779, 23443559, 31152661, 32807901]; TP63 (IntAct/BioGRID) [PMID 20085233]; TPM3 (BioGRID) [PMID 36042349]; TPP1 (IntAct) [PMID 17174955]; TPSB2 (BioGRID) [PMID 33961781]; TPST1 (BioGRID) [PMID 33961781]; TPT1 (IntAct) [PMID 27607350]; TRAF2 (IntAct) [PMID 14743216]; TRAF6 (IntAct) [PMID 14743216, 16196101]; TRAFD1 (IntAct/BioGRID) [PMID 26496610]; TRAP1 (BioGRID) [PMID 24113185]; TRAV20 (BioGRID) [PMID 33961781]; TRGV3 (BioGRID) [PMID 33961781]; TRIB2 (BioGRID) [PMID 33414446]; TRIM21 (BioGRID) [PMID 36042349, 36371565]; TRIM25 (BioGRID) [PMID 29117863]; TRIM28 (HPRD) [PMID 16212417]; TRIM29 (BioGRID) [PMID 26381412]; TRIM31 (BioGRID) [PMID 34650049]; TRIM33 (BioGRID) [PMID 36261009]; TRIM37 (BioGRID) [PMID 33194618]; TRIM38 (BioGRID) [PMID 36042349]; TRIM44 (BioGRID) [PMID 30922374].
HSPA5 interacts with TRIM67 (BioGRID) [PMID 36215168]; TSHB (IntAct/BioGRID) [PMID 28514442, 33961781]; TSHR (BIND/BioGRID/HPRD) [PMID 12383251, 33961781]; TTC13 (BioGRID) [PMID 33957083]; TTC17 (BioGRID) [PMID 33957083]; TTC23L (IntAct) [PMID 32814053]; TUBA1A (BioGRID) [PMID 36042349]; TUBA1C (BioGRID) [PMID 36042349]; TUBA4A (BioGRID) [PMID 22863883]; TUBA4B (BioGRID) [PMID 22863883]; TUBB (BioGRID/HPRD) [PMID 12840015, 35831314, 36042349]; TUBB2B (BioGRID) [PMID 36042349]; TUBB3 (BioGRID) [PMID 36042349]; TUBB4A (BioGRID/HPRD) [PMID 12840015, 22863883]; TUBB4B (BioGRID) [PMID 36042349]; TUBB6 (BioGRID) [PMID 36042349]; TUBG1 (BioGRID) [PMID 23443559]; TUBGCP2 (BioGRID) [PMID 23443559]; TUBGCP3 (BioGRID) [PMID 23443559]; TUBGCP4 (BioGRID) [PMID 23443559]; TXN (BioGRID) [PMID 26344197]; TXNDC12 (BioGRID) [PMID 36042349]; TXNDC5 (BioGRID) [PMID 33957083]; TXNRD1 (BioGRID) [PMID 22863883]; TYRO3 (IntAct/BioGRID) [PMID 35384245].
HSPA5 interacts with U2AF2 (BioGRID) [PMID 26641092, 35831314]; UBA52 (DIP/BioGRID) [PMID 26551274, 36042349]; UBASH3B (BioGRID) [PMID 19380743]; UBB (DIP/BioGRID) [PMID 26551274, 36042349]; UBC (DIP/BioGRID) [PMID 23314748, 26551274, 27182664, 36042349]; UBE2M (BioGRID) [PMID 28581483]; UBE2S (BioGRID) [PMID 27593939]; UBE2T (BioGRID) [PMID 32491994]; UBE2V1 (IntAct) [PMID 32814053]; UBE3A (BioGRID) [PMID 26506232]; UBL4A (IntAct/BioGRID) [PMID 23246001, 26496610]; UBL7 (BioGRID) [PMID 26344197]; UBQLN2 (BioGRID) [PMID 30442662]; UBQLN4 (IntAct/BioGRID) [PMID 11162551, 26496610]; UBR5 (BioGRID/HPRD) [PMID 12840015, 35831314]; UBR7 (BioGRID) [PMID 35831314]; UBXN1 (BioGRID) [PMID 22863883]; UCHL1 (BioGRID) [PMID 32606430]; UCHL5 (BioGRID) [PMID 21800051]; UCN3 (BioGRID) [PMID 33961781]; UFL1 (BioGRID) [PMID 32807901]; UGGT1 (BioGRID) [PMID 33957083]; UGGT2 (BioGRID) [PMID 33957083, 33961781]; UGT2B28 (BioGRID) [PMID 33961781]; UPK3B (BioGRID) [PMID 26186194, 33961781].
HSPA5 interacts with UQCRB (BioGRID) [PMID 31536960]; USP10 (BioGRID) [PMID 32382008]; USP11 (BioGRID) [PMID 33567341]; UTS2 (BioGRID) [PMID 36042349]; VAPA (BioGRID) [PMID 34079125]; VCAM1 (IntAct) [PMID 22623428]; VCL (BioGRID) [PMID 22863883]; VCP (BioGRID) [PMID 23383273, 35562734, 36042349]; VDAC1 (IntAct/BioGRID) [PMID 17174955, 36042349]; VHL (BioGRID) [PMID 22234250]; VIM (IntAct/BioGRID) [PMID 27173435, 36042349]; VIRMA (BioGRID) [PMID 29507755, 35831314]; VIT (IntAct/BioGRID) [PMID 28514442, 33961781]; VSIG8 (IntAct/BioGRID) [PMID 28514442, 33961781]; VWCE (IntAct/BioGRID) [PMID 28514442, 33961781]; VWF (BioGRID/HPRD) [PMID 10887119]; WAPL (BioGRID) [PMID 31010829]; WARS1 (BioGRID) [PMID 36042349]; WASF3 (BioGRID) [PMID 27187154]; WDR11 (BioGRID) [PMID 35831314]; WDR5 (BioGRID) [PMID 33022573, 35831314]; WDR6 (BioGRID) [PMID 35831314]; WDR76 (BioGRID) [PMID 31353912]; WDR77 (BioGRID) [PMID 36042349]; WFDC6 (BioGRID) [PMID 33961781].
HSPA5 interacts with WNT10A (BioGRID) [PMID 33961781]; WNT10B (BioGRID) [PMID 33961781]; WNT2 (IntAct/BioGRID) [PMID 28514442, 33961781]; WNT3A (BioGRID) [PMID 26186194, 33961781]; WNT4 (IntAct/BioGRID) [PMID 26186194, 28514442, 33961781]; WNT5A (BioGRID) [PMID 33961781]; WNT7A (IntAct/BioGRID) [PMID 28514442, 33961781]; WNT9B (IntAct/BioGRID) [PMID 26186194, 30021884]; WTAP (IntAct/BioGRID) [PMID 29507755]; WWP2 (BioGRID) [PMID 25071155, 31048545]; XAF1 (BioGRID) [PMID 35902580]; XBP1 (IntAct) [PMID 25239945]; XCL1 (BioGRID) [PMID 33961781]; XPO1 (BioGRID) [PMID 36042349]; XPO5 (IntAct/BioGRID) [PMID 26496610]; XRCC5 (HPRD) [PMID 16212417]; XRCC6 (BioGRID) [PMID 22939629]; YAF2 (BioGRID) [PMID 27684187]; YAP1 (BioGRID) [PMID 27684187, 30472188, 31501420]; YARS2 (IntAct) [PMID 28892042]; YBX1 (IntAct/BioGRID) [PMID 22939629, 28892042, 36042349]; YBX3 (BioGRID) [PMID 35831314]; YWHAB (IntAct/BioGRID/HPRD) [PMID 15324660, 22939629]; YWHAZ (IntAct/BioGRID) [PMID 15161933, 36042349]; YY1 (BioGRID) [PMID 17721549].
HSPA5 interacts with ZBTB18 (IntAct/BioGRID) [PMID 35800763, 36414381]; ZBTB25 (IntAct/BioGRID) [PMID 26496610]; ZC3H13 (BioGRID) [PMID 35831314]; ZC3H18 (BioGRID) [PMID 29298432]; ZDBF2 (IntAct/BioGRID) [PMID 30021884]; ZEB1 (BioGRID) [PMID 34462429]; ZFP91 (BioGRID) [PMID 35831314]; ZFYVE21 (BioGRID) [PMID 20890123]; ZMYM6 (BioGRID) [PMID 36042349]; ZNF185 (BioGRID) [PMID 36042349]; ZNF488 (BioGRID) [PMID 33961781, 36042349]; ZNF598 (BioGRID) [PMID 28685749]; ZNRD2 (BioGRID) [PMID 36042349]; ZNRF4 (BioGRID) [PMID 32614325]; ZPBP2 (BioGRID) [PMID 33961781]; ZRANB1 (BioGRID) [PMID 35944360]; ZRANB2 (HPRD) [PMID 18332868]; ZSWIM7 (BioGRID) [PMID 21965664]; ZUP1 (BioGRID) [PMID 29563501].
HSPA5 is in a complex with ABCF2 (CORUM) [PMID 12840015]; ASH2L (CORUM) [PMID 12670868]; AUP1 (CORUM) [PMID 28411238]; BMI1 (CORUM) [PMID 15009096]; BSG (CORUM) [PMID 28411238]; CALM1 (CORUM) [PMID 16522924]; CALM2 (CORUM) [PMID 16522924]; CALM3 (CORUM) [PMID 16522924]; CALR (CORUM) [PMID 16522924]; CBX3 (CORUM) [PMID 15009096]; CBX8 (CORUM) [PMID 15009096]; CDC5L (CORUM) [PMID 12840015]; CENPA (CORUM) [PMID 15009096]; CENPB (CORUM) [PMID 15009096]; CENPC (CORUM) [PMID 15009096]; CENPH (CORUM) [PMID 15009096]; CENPI (CORUM) [PMID 15009096]; CENPK (CORUM) [PMID 15009096]; CENPL (CORUM) [PMID 15009096]; CENPM (CORUM) [PMID 15009096]; CENPO (CORUM) [PMID 15009096]; CENPU (CORUM) [PMID 15009096]; COBLL1 (CORUM) [PMID 15009096]; CUL4A (CORUM) [PMID 15009096]; DDB1 (CORUM) [PMID 12840015, 15009096].
HSPA5 is in a complex with DDX17 (CORUM) [PMID 17765891]; DDX23 (CORUM) [PMID 12840015]; DDX5 (CORUM) [PMID 17765891]; DERL2 (CORUM) [PMID 28411238]; DGCR8 (CORUM) [PMID 17765891]; DHX30 (CORUM) [PMID 16522924]; DHX38 (CORUM) [PMID 15009096]; DHX9 (CORUM) [PMID 17765891]; EEF1A1 (CORUM) [PMID 12840015]; EEF1G (CORUM) [PMID 12840015]; EFTUD2 (CORUM) [PMID 12840015]; EIF3L (CORUM) [PMID 16522924]; ERLEC1 (CORUM) [PMID 28411238]; ERLIN2 (CORUM) [PMID 28411238]; FAF2 (CORUM) [PMID 28411238]; FAM8A1 (CORUM) [PMID 28411238]; FBL (CORUM) [PMID 15009096]; FUS (CORUM) [PMID 17765891]; H2AX (CORUM) [PMID 16522924]; H2BC14 (CORUM) [PMID 16522924]; H2BC26 (CORUM) [PMID 16522924]; H2BC3 (CORUM) [PMID 16522924]; H4C1 (CORUM) [PMID 16522924]; H4C11 (CORUM) [PMID 16522924]; H4C12 (CORUM) [PMID 16522924].
HSPA5 is in a complex with H4C13 (CORUM) [PMID 16522924]; H4C14 (CORUM) [PMID 16522924]; H4C15 (CORUM) [PMID 16522924]; H4C16 (CORUM) [PMID 16522924]; H4C2 (CORUM) [PMID 16522924]; H4C3 (CORUM) [PMID 16522924]; H4C4 (CORUM) [PMID 16522924]; H4C5 (CORUM) [PMID 16522924]; H4C6 (CORUM) [PMID 16522924]; H4C8 (CORUM) [PMID 16522924]; H4C9 (CORUM) [PMID 16522924]; HCFC1 (CORUM) [PMID 12670868]; HDAC1 (CORUM) [PMID 12670868]; HDAC2 (CORUM) [PMID 12670868]; HNRNPH1 (CORUM) [PMID 17765891]; HNRNPR (CORUM) [PMID 16522924, 17765891]; HNRNPU (CORUM) [PMID 12840015, 17765891]; HSP90AA1 (CORUM) [PMID 12670868]; HSP90B1 (CORUM) [PMID 28411238]; HSPA4 (CORUM) [PMID 12670868]; HSPA8 (CORUM) [PMID 12670868, 15009096]; ILF3 (CORUM) [PMID 17765891]; KIF23 (CORUM) [PMID 15009096]; MATR3 (CORUM) [PMID 12840015]; MSH2 (CORUM) [PMID 12840015].
HSPA5 is in a complex with NCL (CORUM) [PMID 17765891]; NPM1 (CORUM) [PMID 16522924]; NUP93 (CORUM) [PMID 15009096]; OGT (CORUM) [PMID 12670868]; OS9 (CORUM) [PMID 28411238]; PABPC1 (CORUM) [PMID 16522924]; PARP1 (CORUM) [PMID 16522924]; PFKL (CORUM) [PMID 12840015]; PLPPR3 (CORUM) [PMID 15009096]; PRPF8 (CORUM) [PMID 12840015]; PTCD3 (CORUM) [PMID 16522924]; RACGAP1 (CORUM) [PMID 15009096]; RBBP4 (CORUM) [PMID 12670868]; RBBP7 (CORUM) [PMID 12670868]; RING1 (CORUM) [PMID 15009096]; RNF2 (CORUM) [PMID 15009096]; RSF1 (CORUM) [PMID 15009096]; SAP30 (CORUM) [PMID 12670868]; SEL1L (CORUM) [PMID 28411238]; SETD1A (CORUM) [PMID 12670868]; SFPQ (CORUM) [PMID 12840015]; SHCBP1 (CORUM) [PMID 15009096]; SIN3A (CORUM) [PMID 12670868]; SIN3B (CORUM) [PMID 12670868]; SMARCA5 (CORUM) [PMID 15009096].
HSPA5 is in a complex with SNRNP200 (CORUM) [PMID 12840015]; SNW1 (CORUM) [PMID 12840015]; SP1 (CORUM) [PMID 12670868]; SRRT (CORUM) [PMID 15009096]; SSB (CORUM) [PMID 16522924]; SSRP1 (CORUM) [PMID 15009096, 16522924]; SUDS3 (CORUM) [PMID 12670868]; SUPT16H (CORUM) [PMID 15009096, 16522924]; SYVN1 (CORUM) [PMID 28411238]; TUBB (CORUM) [PMID 12840015]; UBE2J1 (CORUM) [PMID 28411238]; UBR5 (CORUM) [PMID 12840015]; VIRMA (CORUM) [PMID 15009096]; WDR11 (CORUM) [PMID 15009096]; WDR5 (CORUM) [PMID 12670868]; WTAP (CORUM) [PMID 15009096]; YBX3 (CORUM) [PMID 16522924]; ZC3H13 (CORUM) [PMID 15009096]; ZFP91 (CORUM) [PMID 15009096].